Organism: Homo sapiens
Source: ChEA3 tissue library, pancreas
Content: genes co-expressed with the factor in samples of this tissue

Co-expressed genes (300):
RPL27, MRPL24, PLPBP, SUPT4H1, CWC27, RPL23A, PPP1R7, UBA52, TMLHE, THAP1, NSA2, OSTF1, RPIA, IRF2, RAB13, ZMAT2, ATG4C, MTRES1, STX8, CDC26, NSMCE1, MAT2B, SDAD1, TOMM6, TXN2,
EEF1B2, MRPS18B, CHMP4A, KRT10-AS1, SUCLG2, SDHAF3, DPH5, CHCHD4, FARS2, MRPL45, PCGF1, PINX1, C2orf76, LSM6, NHEJ1, THG1L, CASP4, LACTB2, TTC1, BABAM2, PSME1, EMC2, NDUFAF2, RPS23, AP000275.65,
ZNF2, SMIM11B, TIMMDC1, MRPL16, COX7C, EAF2, RPL26L1, IGBP1, LIPT1, ENOX2, TPMT, CAMK1, MEA1, RPS18, SNU13, VAMP8, RFESD, GOSR2, NMI, CBR1, RWDD2B, SLX4IP, POLR1H, VDAC3, ZCCHC4,
NDUFS4, PRPF38A, UFSP2, NDUFA8, HPF1, TMA16, FARSB, MKKS, SHLD1, MSRA, PEX11B, BRK1, FRG1, ZNF830, SNX11, PDCL3, PIGF, RPL22L1, HNMT, LEO1, RALB, MTIF3, RPL36A, RPL19, CCDC51,
MRPL1, VAMP5, CEPT1, PBDC1, THOC7, TFB1M, GID4, PPIL3, RNF181, MRPS18C, SLC35A1, NDRG3, NUP35, MED7, ECSCR, DYNLRB1, RBM18, NSUN3, TACO1, SNX6, RP11-438J1.1, KYAT3, RPL26, POLR3GL, TMEM186,
NUDT2, COQ3, TMEM42, MRPL58, GIN1, ARPC3, PLAC8, BRCC3, BLVRA, TTLL1, NUDT5, OXNAD1, SNRPD3, CARD6, CHMP5, PLGRKT, EIF3H, METTL4, EIF4E2, CWC22, NUDT16, MSL3, ZCWPW1, BLOC1S5, NDUFB3,
BLVRB, MRPS33, USP4, CCDC167, VTI1B, SNUPN, PHF20, CKLF, RAP1GDS1, BLZF1, UTP25, ZNF271P, AK6, RPL14, TTC9C, VPS45, SFT2D1, COX6B1, DECR1, COMMD1, RPL17, UBE2L3, DIMT1, GLRX, AMZ2,
TIMM9, TMEM230, PSMF1, RPS26, PTER, ANP32B, IGFLR1, GMFG, MITD1, IMMP2L, MCTS1, MRPS14, CTC-451P13.1, POLR2J, EIF2B3, EEF1AKMT1, HPRT1, RPA3, PARK7, GPN1, RNF135, METAP1, INTS9, ATP5PO, RPL12,
FANCL, DCK, MRPS31, GTF3A, SMYD3, RPL10, TEFM, GEMIN8, RTP4, ELP6, MRPS9, NIPSNAP3A, NAPEPLD, CCDC43, KGD4, MRPL27, GLE1, COMMD10, MRPL40, ZCCHC17, CASP1, CCDC112, COQ9, LZIC, OXSM,
BPGM, PDCD10, PDZD11, TAF12, CEP63, PSME3, RPL34, ATF1, IK, MRPL32, APOBEC3F, RIDA, MPHOSPH6, POLR1C, RPL22, FBXO4, MFAP1, YWHAB, TRMT13, FAM114A2, WASHC3, RNF113A, TTC4, UBE2B, POLR2K,
AC004453.8, ADPRM, TALDO1, SS18L2, TMEM60, CHURC1, SRD5A3, CLNS1A, TTLL11, TMEM106C, RMI1, DHRS7B, KATNA1, ESF1, ZRSR2, AATF, CBY1, COMMD8, BNIP1, SPOP, RPL29, OSER1, KRCC1, RPL13AP7, MRPL48,
YBEY, NIF3L1, ICAM3, NR2C2AP, RPL31, GMPR2, NDUFB5, LYN, RBMX2, NIFK, ATP5PF, ATP5MF, PSME3IP1, POLE4, HSDL2, AARSD1, SNX3, MSRB1, POLR2G, ZC3H15, CHAC2, RPS6, AUH, PTRHD1, FABP5

Transcription factor: MLX (MAX dimerization protein MLX)
